Griscelli syndrome type 3
Homo sapiens, Rat Genome Database disease ontology annotations

A Griscelli syndrome characterized by isolated silvery gray sheen of the hair and hypopigmentation of the skin that has material basis in mutation in the MLPH or MYO5A genes.

Identifier: DOID:0060834
Synonyms: Griscelli-Prunieras syndrome type 3; Griscelli-Pruniéras syndrome type 3; GS3; Hypomelanosis with no immunologic or neurologic manifestations; MLPH-RELATED CONDITION
Parent terms: is a Griscelli syndrome
Evidence codes: EXP inferred from experiment; IAGP association of genotype and phenotype

Genes annotated directly (1):
- MLPH (melanophilin): EXP from CTD; IAGP from ClinVar; IAGP from OMIM; 3 more
